Gene set: KYSE510
Species: Homo sapiens
Database: Harmonizome dataset CCLE Cell Line Gene Expression Profiles
Description: disease: carcinoma, squamous cell (Cell Line Ontology, CLO_0007135)
Set type: cell line
Association: gene-cell line associations by differential expression of gene across cell lines
Measurement: gene expression by microarray

High expression (156):
NADSYN1, DHCR7, PPFIA1, RPRD1A, IL22RA2, TGIF1, CTTN, METTL4, SAMD12, NDC80, USP14, THOC1, FCF1, TSEN34, MYL12B, YES1, SNRNP70, CNIH1, HMGCS1, TMEM123, DLST, PSAPL1, ELP2, ZNF765, MED30,
DBT, C18ORF21, KTN1, TKT, LINC00550, RDH16, SMCHD1, PRPF31, RTRAF, PNKP, UTP23, AKT1S1, MRPL21, EIF3H, DELEC1, RAD21, TYMS, MRPL13, ERG28, OR7A5, RARG, ZNF24, RPL35A, NAA50, KRT15,
HSP90AA1, CHTF18, ZFP64, CNOT3, SCN10A, CPT1A, SQLE, IRF3, FBXO2, ASB17, OR14J1, ESR1, GALNT1, API5, MUC4, NOXO1, ENOSF1, PSMA3, ELP1, H19, SCARB1, GPR52, KRTAP4-8, ZPBP, RNF217-AS1,
ADH1A, FADD, BTF3P11, MOCOS, CNGB1, G6PD, ZNF271P, YWHAE, L2HGDH, CD200R1, DLK2, NR2E1, ZNF146, NOX3, SNN, S1PR5, ZNF397, FOS, RBM42, CECR3, LINC02877, SPATA19, PCSK6, B4GALT5, WDR89,
EFHC2, CELSR1, MTHFD1, EXT1, LOC283194, MRPS15, ACAT2, CXCL17, SOX18, OR6A2, STPG3, RUVBL2, NUCKS1, FDPS, LOC283914, HDGF, METAP1, PDHX, LINC03040, NOS1AP, ADH1C, RDH11, CHST5, TMEM52B, IL1RAPL2,
TRIB1, KHDC1L, OR5I1, CXCR2, GRM6, TGM6, FAM194C, LPAR3, TPRXL, SVEP1, PROSER3, GTPBP8, MINK1, BCAT2, KRTAP9-3, ANGPTL8, LIG1, HSPA1A, SLC39A6, OR10A4, LOC729506, MC4R, LMNB1, STPG2, PRNT,
DLL1, PCSK9, IGHMBP2, ZFP36, LINS1, SERPINB4

Low expression (123):
TADA2B, AP4B1, ZNF787, ZNF383, TMX4, ZNF444, UBE4A, TRDMT1, STARD3NL, PRDX2, STOML1, ZNF490, ZNF426, ZNF584, TLK2, ARCN1, FRG1, SEC14L1, VPS28, MYOCD, COG1, SIDT2, NXF3, ZNF140, H2BC5,
ALG9, ZNF260, SLC66A1LP, CCDC126, TMEM128, HERC1, TLE6, KEAP1, KCTD2, VPS26B, APLF, MACF1, ATG4A, MRI1, ACOX1, SNTN, ZNF134, CYP2R1, DCP1B, VPS11, CUL2, ERICH4, PRADC1, VASH1, CIAO1,
FAM47B, OSM, ZHX3, PHF20L1, LRRC37B, SPIN4, USP47, PPIB, SLC30A9, LOC400940, YJU2B, C2CD2L, PI4KA, CYTH1, BBS4, TECPR1, ZNF862, SLAIN2, ZNF605, COMMD3, SLITRK5, CREM, GALP, PARP16, LPAR4,
ZSCAN5A, COL15A1, C1QTNF9, TEX14, ZSCAN16, LRIF1, IFT46, CDS2, ZFAND2A, CPNE5, ZNF567, MINDY3, ZNF805, FRYL, LMBRD2, HINFP, HTR2C, MFSD11, VAMP4, SMPD1, SLITRK4, TOX3, PSORS1C3, SNPH, BATF2,
ZNF34, CHPF2, ZNF521, TAPT1, MPPE1, SMARCA2, TMEM175, ABHD14A, H2AC8, LRRN4, ZNF160, OLIG3, MAGEB18, BTBD16, SLC25A20, TOLLIP, YBEY, LOC574538, ZNF420, ARMCX3, LOC375196, LOC100652768, ZNF708
